GO term: RNA processing (part 1 of 2)
Species: Homo sapiens
Database: Gene Ontology annotations
Description: Any process involved in the conversion of one or more primary RNA transcripts into one or more mature RNA molecules.
Identifier: GO:0006396
Parent terms: is a primary metabolic process; part of gene expression; part of RNA biosynthetic process
Child terms with annotated genes: tRNA-type intron splice site recognition and cleavage (5); mitochondrial RNA processing (31); RNA 5'-end processing (41); rRNA processing (204); mRNA processing (434); tRNA processing (136); RNA splicing (379); snRNA processing (39); RNA 3'-end processing (103); sno(s)RNA processing (12); regulatory ncRNA processing (63); glycoRNA biosynthetic process (1); lncRNA processing (3)
Aspect: biological process
Further genes annotated only to more specific terms: 758
Evidence codes: IBA biological aspect of ancestor; IC inferred by curator; IDA direct assay; IEA electronic annotation; IMP mutant phenotype; ISS sequence or structural similarity; NAS non-traceable author statement; TAS traceable author statement

Genes annotated directly (67):
- EXOSC4 (exosome component 4): involved in, IDA PMID:17174896; IDA PMID:20531386; IEA
- PABPN1 (poly(A) binding protein nuclear 1): involved in, TAS PMID:9462747
- DIS3 (DIS3 exosome endoribonuclease and 3'-5' exoribonuclease): involved in, IDA PMID:17174896
- SETX (senataxin): involved in, TAS PMID:17562789
- RPP25 (ribonuclease P/MRP subunit p25): involved in, NAS PMID:16723659
- DHX8 (DEAH-box helicase 8): involved in, TAS PMID:7935475
- RPP30 (ribonuclease P/MRP subunit p30): involved in, NAS PMID:16723659
- RNGTT (RNA guanylyltransferase and 5'-phosphatase): involved in, IDA PMID:21636784
- NOVA1 (NOVA alternative splicing regulator 1): involved in, TAS PMID:8398153
- EXOSC7 (exosome component 7): involved in, IDA PMID:17174896; IDA PMID:20531386; IEA
- EXOSC3 (exosome component 3): involved in, IDA PMID:17174896; IDA PMID:20531386
- POP5 (POP5 ribonuclease P/MRP subunit): involved in, NAS PMID:16723659
- EXOSC2 (exosome component 2): involved in, IDA PMID:17174896; IDA PMID:20531386
- XRN2 (5'-3' exoribonuclease 2): involved in, TAS PMID:10409438
- EXOSC9 (exosome component 9): involved in, IDA PMID:17174896; IDA PMID:20531386; IEA
- DIS3L (DIS3 like exosome 3'-5' exoribonuclease): involved in, IDA PMID:20531386
- NUFIP1 (nuclear FMR1 interacting protein 1): involved in, TAS PMID:10556305
- EXOSC1 (exosome component 1): involved in, IDA PMID:17174896; IDA PMID:20531386; IEA
- M1AP (meiosis 1 associated protein): involved in, NAS PMID:9927484
- DKC1 (dyskerin pseudouridine synthase 1): involved in, TAS PMID:9590285; IEA
- HNRNPH3 (heterogeneous nuclear ribonucleoprotein H3): involved in, TAS PMID:8999868
- HNRNPL (heterogeneous nuclear ribonucleoprotein L): involved in, TAS PMID:2687284
- RBM4 (RNA binding motif protein 4): involved in, TAS PMID:9169144
- HNRNPD (heterogeneous nuclear ribonucleoprotein D): involved in, TAS PMID:10205060
- ADARB1 (adenosine deaminase RNA specific B1): involved in, IDA PMID:32220291; IDA PMID:9149227; IEA; IBA
- RBPMS (RNA binding protein, mRNA processing factor): involved in, TAS PMID:8855282
- ELAVL4 (ELAV like RNA binding protein 4): involved in, IDA PMID:17035636
- RPP14 (ribonuclease P/MRP subunit p14): involved in, NAS PMID:16723659
- SYNCRIP (synaptotagmin binding cytoplasmic RNA interacting protein): involved in, TAS PMID:9847309
- EXOSC5 (exosome component 5): involved in, IDA PMID:17174896; IDA PMID:20531386; IEA
- CELF2 (CUGBP Elav-like family member 2): involved in, TAS PMID:9887331
- HNRNPUL1 (heterogeneous nuclear ribonucleoprotein U like 1): involved in, TAS PMID:9733834; IEA
- RBMS1 (RNA binding motif single stranded interacting protein 1): involved in, TAS PMID:8041632
- PRPF4 (pre-mRNA splicing tri-snRNP complex factor PRPF4): involved in, TAS PMID:9328476
- DDX54 (DEAD-box helicase 54): involved in, IDA PMID:12466272; IEA
- BICD1 (BICD cargo adaptor 1): involved in, TAS PMID:9367685
- EXOSC8 (exosome component 8): involved in, IDA PMID:17174896; IDA PMID:20531386; IEA
- DEDD2 (death effector domain containing 2): involved in, NAS PMID:11741985
- HNRNPH1 (heterogeneous nuclear ribonucleoprotein H1): involved in, TAS PMID:7499401
- HNRNPU (heterogeneous nuclear ribonucleoprotein U): involved in, TAS PMID:1628625; IEA
- POP1 (POP1 ribonuclease P/MRP subunit): involved in, NAS PMID:16723659
- RMP24 (ribonuclease MRP subunit p24): involved in, NAS PMID:16723659; IDA PMID:40413743
- FASTKD2 (FASTK mitochondrial RNA regulator 2): involved in, IDA PMID:26370583
- POP7 (POP7 ribonuclease P/MRP subunit): involved in, NAS PMID:16723659; IEA
- POP4 (POP4 ribonuclease P/MRP subunit): involved in, NAS PMID:16723659; IEA
- RMP64 (ribonuclease MRP subunit p64): involved in, NAS PMID:16723659; IMP PMID:40413743
- DDX20 (DEAD-box helicase 20): involved in, TAS PMID:10601333
- HNRNPF (heterogeneous nuclear ribonucleoprotein F): involved in, TAS PMID:7499401
- PABPC4 (poly(A) binding protein cytoplasmic 4): involved in, TAS PMID:8524242
- ATXN1 (ataxin 1): involved in, NAS PMID:15615787
- DUSP11 (dual specificity phosphatase 11): involved in, TAS PMID:9685386
- EXOSC10 (exosome component 10): involved in, IDA PMID:17174896; IDA PMID:20531386; IEA
- RBM5 (RNA binding motif protein 5): involved in, TAS PMID:10352938
- MPHOSPH10 (M-phase phosphoprotein 10): involved in, NAS PMID:9450966
- HNRNPK (heterogeneous nuclear ribonucleoprotein K): involved in, TAS PMID:8107114
- DDX17 (DEAD-box helicase 17): involved in, TAS PMID:8871553
- RBM39 (RNA binding motif protein 39): involved in, TAS PMID:8227358
- RBM3 (RNA binding motif protein 3): involved in, TAS PMID:8634703
- SNRNP40 (small nuclear ribonucleoprotein U5 subunit 40): involved in, TAS PMID:9774689
- ZNF830 (zinc finger protein 830): involved in, ISS; IEA
- RPP38 (ribonuclease P/MRP subunit p38): involved in, NAS PMID:16723659
- TFIP11 (tuftelin interacting protein 11): involved in, IC PMID:11991638
- EXOSC6 (exosome component 6): involved in, IDA PMID:17174896; IDA PMID:20531386; IEA
- RPP40 (ribonuclease P/MRP subunit p40): involved in, NAS PMID:16723659
- RBMS2 (RNA binding motif single stranded interacting protein 2): involved in, TAS PMID:8041632
- RBM6 (RNA binding motif protein 6): involved in, TAS PMID:10352938
- HNRNPDL (heterogeneous nuclear ribonucleoprotein D like): involved in, NAS PMID:9538234

Genes annotated directly: involved in, IEA (234):
ADAT1, AQP4-AS1, BAIAP2L1, C19orf48P, CHERP, CLP1, CRNKL1, CSTF3, DANCR, DICER1, DROSHA, ELOVL2-AS1, EPB41L4A-AS1, GAS5, GRAPL-AS1, Homo sapiens (human) HSALNT0116576, Homo sapiens (human) HSALNT0126282, Homo sapiens (human) HSALNT0126284, Homo sapiens (human) HSALNT0238234, Homo sapiens (human) HSALNT0238245, Homo sapiens (human) HSALNT0272496, Homo sapiens (human) HSALNT0272497, Homo sapiens (human) HSALNT0294538, Homo sapiens (human) HSALNT0294539, Homo sapiens (human) HSALNT0316321,
Homo sapiens (human) HSALNT0333992, Homo sapiens (human) HSALNT0333993, Homo sapiens (human) HSALNT0380131, Homo sapiens (human) HSALNT0380137, Homo sapiens (human) HSALNT0380139, Homo sapiens (human) HSALNT0380143, Homo sapiens (human) HSALNT0380145, Homo sapiens (human) HSALNT0380150, Homo sapiens (human) LHRI_LNC187.1, Homo sapiens (human) LHRI_LNC187.3, Homo sapiens (human) LHRI_LNC187.4, Homo sapiens (human) ncRNA, Homo sapiens (human) non-coding RNA, Homo sapiens (human) non-protein coding lnc-ECD-2:3, Homo sapiens (human) non-protein coding lnc-FGFR1OP-5:1, Homo sapiens (human) non-protein coding lnc-GOLGA4-4:4, Homo sapiens (human) non-protein coding lnc-GRAP-3:1, Homo sapiens (human) non-protein coding lnc-GRAP-3:2, Homo sapiens (human) non-protein coding lnc-GRAP-3:3, Homo sapiens (human) non-protein coding lnc-GRAP-3:4, Homo sapiens (human) non-protein coding lnc-SNRPN-8:126, Homo sapiens (human) novel transcript, Homo sapiens (human) novel transcript, antisense to FKBP5, Homo sapiens (human) novel transcript, SNORD host, Homo sapiens (human) small Cajal body-specific RNA 10,
Homo sapiens (human) small Cajal body-specific RNA 2, Homo sapiens (human) Small nucleolar RNA U3 (ENSG00000207119.2), Homo sapiens (human) Small nucleolar RNA U3 (ENSG00000275900.1), LARP6, LARP7, LINC00324, LINC01151, LINC01905, LINC01998, LINC02432, LOC105370532, LOC105377177, LOC105379039, LOC124900922, LOC124901220, LOC124901221, LOC124901505, LOC124901506, LOC124901507, LOC124901508, LOC124901509, LOC124901858, LOC124901859, LOC124901860, LOC124901861,
LOC124902100, LOC124902101, LOC124902595, LOC124902596, LOC124902847, LOC124903435, LOC124903437, LOC124903595, LOC124904151, LOC124904152, LOC124904153, LOC124904154, LOC124904381, LOC124904382, LOC124904666, LOC124904669, LOC124904671, LOC124904802, LOC124904983, LOC124904984, LOC124905065, LOC124905290, LOC124905291, LOC124905292, LOC124905293,
LOC124906194, LOC124906195, LOC124906196, LOC124906377, LOC124906378, LOC124906379, LOC124906380, LOC124906381, LOC124906382, LOC550113, LOC729681, LSM4, MEG3, MEG8, MINDY2-DT, MIR10395, MIR1248, MIR1843, MIR31HG, MIR3651, MIR6516, MIR664A, MIR664B, MRM1, MRM3,
MRPL44, NOL9, NOP2, NSUN3, NSUN4, PCAT18, PDCD11, PNPT1, PRPF39, PRPF6, PWAR4, PWARSN, RBM8A, RCL1, RNU105B, RNU105C, RPL32P3, RPP21, RPUSD2, RTCA, RTCB, RUNDC3A-AS1, SART3, SCARNA17, SCARNA5,
SCARNA6, SCARNA9, SCARNA9L, SF3A1, SFSWAP, SNHG1, SNHG10, SNHG11, SNHG12, SNHG14, SNHG15, SNHG16, SNHG17, SNHG18, SNHG19, SNHG20, SNHG21, SNHG22, SNHG25, SNHG26, SNHG29, SNHG3, SNHG30, SNHG32, SNHG5,
SNHG6, SNHG7, SNHG8, SNHG9, SNORA53, SNORA58, SNORA59B, SNORA74B, SNORD10, SNORD104, SNORD105B, SNORD108, SNORD114-4, SNORD115-45, SNORD11B, SNORD121A, SNORD121B, SNORD123, SNORD126, SNORD127, SNORD13D, SNORD13J, SNORD19B, SNORD2, SNORD3A,
SNORD3B-1, SNORD3C, SNORD3D, SNORD3E, SNORD3G, SNORD3H, SNORD3J, SNORD49B, SNORD4B, SNORD54, SNORD58C, snoZ196, SNRPD1, SNRPD3, SRSF3, SSB, SUGP1, SUGP2, TARBP1, TMTC1, TRMT2A, TRMT2B, TRMT61A, TRNT1, TRUB1,
TRUB2, U2SURP, UBA6-DT, UTP6, WBP11, XAB2, ZFAS1, ZFC3H1, ZRANB2

Genes annotated directly: involved in, IEA; IBA (4):
ADAD1 ADAD2 ADAR ADARB2

Genes annotated directly: involved in, IBA (8):
ISG20, RNASEL, ZCCHC8, REXO4, ISG20L2, EXD2, AEN, DNTTIP2

Complexes and other annotated entities (840):
- HSALNT0349448: involved in, IEA
- HSALNT0127344: involved in, IEA
- HSALNT0067528: involved in, IEA
- HSALNT0003905: involved in, IEA
- HSALNT0343334: involved in, IEA
- HSALNT0130344: involved in, IEA
- HSALNT0059635: involved in, IEA
- non-protein coding lnc-B3GNT5-11:17: involved in, IEA
- HSALNT0130347: involved in, IEA
- HSALNT0138549: involved in, IEA
- HSALNT0013208: involved in, IEA
- small nucleolar RNA host gene 8: involved in, IEA
- HSALNT0335436: involved in, IEA
- HSALNT0150489: involved in, IEA
- HSALNT0384027: involved in, IEA
- HSALNT0394494: involved in, IEA
- HSALNT0343331: involved in, IEA
- partial lnc-HZ01: involved in, IEA
- HSALNT0194008: involved in, IEA
- HSALNT0299238: involved in, IEA
- non-protein coding lnc-SYNE2-3:5: involved in, IEA
- HSALNT0160253: involved in, IEA
- HSALNT0177147: involved in, IEA
- PREDICTED lncRNA (TCONS_00243690): involved in, IEA
- HSALNT0343980: involved in, IEA
- sno-lncRNA3: involved in, IEA
- HSALNT0013406: involved in, IEA
- HSALNT0388719: involved in, IEA
- HSALNT0142904: involved in, IEA
- HSALNT0335432: involved in, IEA
- non-protein coding lnc-TC2N-3:1: involved in, IEA
- HSALNT0171782: involved in, IEA
- small nucleolar RNA SNORD3L2: involved in, IEA
- HSALNT0003903: involved in, IEA
- HSALNT0142903: involved in, IEA
- long intergenic non-protein coding RNA 1151: involved in, IEA
- HSALNT0251598: involved in, IEA
- PREDICTED lncRNA (TCONS_00015002): involved in, IEA
- HSALNT0321648: involved in, IEA
- non-protein coding lnc-SNRPN-8:117: involved in, IEA
- non-protein coding lnc-CADM1-4:13: involved in, IEA
- non-protein coding lnc-PLXDC2-4:1: involved in, IEA
- NIFK antisense RNA 1: involved in, IEA
- non-protein coding lnc-KIF16B-9:1: involved in, IEA
- non-protein coding lnc-RPL17-2:5: involved in, IEA
- HSALNT0221579: involved in, IEA
- HSALNT0053212: involved in, IEA
- HSALNT0062099: involved in, IEA
- lncAB240.2: involved in, IEA
- HSALNT0006611: involved in, IEA
- HSALNT0009692: involved in, IEA
- non-protein coding lnc-NUF2-7:1: involved in, IEA
- non-protein coding lnc-VSTM5-1:9: involved in, IEA
- HSALNT0343975: involved in, IEA
- HSALNT0181644: involved in, IEA
- HSALNT0388733: involved in, IEA
- HSALNT0343976: involved in, IEA
- HSALNT0291405: involved in, IEA
- HSALNT0365062: involved in, IEA
- HSALNT0003900: involved in, IEA
- non-protein coding lnc-PRICKLE2-4:1: involved in, IEA
- HSALNT0142883: involved in, IEA
- non-protein coding lnc-TMEM167B-1:4: involved in, IEA
- HSALNT0391763: involved in, IEA
- HSALNT0286983: involved in, IEA
- HSALNT0006123: involved in, IEA
- HSALNT0216034: involved in, IEA
- HSALNT0363082: involved in, IEA
- HSALNT0042849: involved in, IEA
- HSALNT0134014: involved in, IEA
- non-protein coding lnc-WDR89-1:1: involved in, IEA
- HSALNT0150926: involved in, IEA
- HSALNT0348604: involved in, IEA
- small nucleolar RNA host gene 25: involved in, IEA
- non-protein coding lnc-SNRPN-8:152: involved in, IEA
- HSALNT0002615: involved in, IEA
- non-protein coding lnc-SNRPN-1:13: involved in, IEA
- HSALNT0388756: involved in, IEA
- HSALNT0377495: involved in, IEA
- non-protein coding lnc-TLE3-6:8: involved in, IEA
- long intergenic non-protein coding RNA 2151: involved in, IEA
- HSALNT0349449: involved in, IEA
- HSALNT0026146: involved in, IEA
- HSALNT0044396: involved in, IEA
- HSALNT0130357: involved in, IEA
- miRNA (ENSG00000280968.1): involved in, IEA
- non-protein coding lnc-EPHA3-1:1: involved in, IEA
- HSALNT0181629: involved in, IEA
- HSALNT0216033: involved in, IEA
- non-protein coding lnc-RAB12-9:1: involved in, IEA
- HSALNT0044397: involved in, IEA
- HSALNT0065954: involved in, IEA
- HSALNT0355465: involved in, IEA
- HSALNT0168376: involved in, IEA
- HSALNT0379281: involved in, IEA
- HSALNT0363115: involved in, IEA
- HSALNT0291404: involved in, IEA
- HSALNT0111475: involved in, IEA
- HSALNT0139324: involved in, IEA
- ZSCAN16 antisense RNA 1: involved in, IEA
- HSALNT0363112: involved in, IEA
- Exosome complex, DIS3 variant: involved in, IDA PMID:17174896
- HSALNT0104608: involved in, IEA
- HSALNT0171988: involved in, IEA
- non-protein coding lnc-AMIGO2-6:1: involved in, IEA
- PREDICTED lncRNA (TCONS_00014997): involved in, IEA
- non-protein coding lnc-DTWD2-1:9: involved in, IEA
- HSALNT0382663: involved in, IEA
- HSALNT0403672: involved in, IEA
- non-protein coding lnc-B3GAT2-4:1: involved in, IEA
- HSALNT0273288: involved in, IEA
- HSALNT0003897: involved in, IEA
- Small nucleolar RNA U3 (ENSG00000277205.1): involved in, IEA
- HSALNT0363100: involved in, IEA
- HSALNT0180348: involved in, IEA
- HSALNT0401540: involved in, IEA
- HSALNT0388737: involved in, IEA
- HSALNT0048197: involved in, IEA
- non-protein coding lnc-GRAP-1:1: involved in, IEA
- HSALNT0379229: involved in, IEA
- HSALNT0198219: involved in, IEA
- non-protein coding lnc-WBP4-2:10: involved in, IEA
- U24 SnoRNA: involved in, IEA
- non-protein coding lnc-OR2B6-2:1: involved in, IEA
- HSALNT0010461: involved in, IEA
- PREDICTED lncRNA (TCONS_00118882): involved in, IEA
- HSALNT0003907: involved in, IEA
- HSALNT0349445: involved in, IEA
- Nuclear exosome complex, DIS3-EXOSC10 variant: involved in, IDA PMID:17174896
- partial E1c small nucleolar RNA: involved in, IEA
- HSALNT0238901: involved in, IEA
- HSALNT0015346: involved in, IEA
- non-protein coding lnc-GNG5-9:8: involved in, IEA
- HSALNT0251308: involved in, IEA
- non-protein coding lnc-GADL1-8:1: involved in, IEA
- non-protein coding lnc-CADM1-4:12: involved in, IEA
- HSALNT0198206: involved in, IEA
- HSALNT0222745: involved in, IEA
- HSALNT0201271: involved in, IEA
- HSALNT0266971: involved in, IEA
- HSALNT0001838: involved in, IEA
- small nucleolar RNA host gene 22: involved in, IEA
- HSALNT0317644: involved in, IEA
- HSALNT0259842: involved in, IEA
- non-protein coding lnc-TLE3-6:4: involved in, IEA
- HSALNT0181631: involved in, IEA
- HSALNT0349447: involved in, IEA
- HSALNT0291037: involved in, IEA
- non-protein coding lnc-CADM1-4:8: involved in, IEA
- non-protein coding lnc-TLCD1-1:4: involved in, IEA
- HSALNT0043100: involved in, IEA
- HSALNT0286029: involved in, IEA
- HSALNT0394504: involved in, IEA
- HSALNT0056200: involved in, IEA
- HSALNT0400905: involved in, IEA
- HSALNT0009693: involved in, IEA
- non-protein coding lnc-ADAM10-4:1: involved in, IEA
- HSALNT0108667: involved in, IEA
- non-protein coding lnc-ALB-1:6: involved in, IEA
- HSALNT0212115: involved in, IEA
- HSALNT0130355: involved in, IEA
- HSALNT0111605: involved in, IEA
- SMP1: involved in, IEA
- non-protein coding lnc-SYNE2-3:2: involved in, IEA
- snoRNA (ENSG00000277492.1): involved in, IEA
- HSALNT0090128: involved in, IEA
- HSALNT0159996: involved in, IEA
- HSALNT0003894: involved in, IEA
- HSALNT0188391: involved in, IEA
- HSALNT0343333: involved in, IEA
- non-protein coding lnc-CTR9-1:2: involved in, IEA
- HSALNT0096132: involved in, IEA
- HSALNT0130353: involved in, IEA
- small nucleolar RNA host gene 14: involved in, IEA
- HSALNT0366440: involved in, IEA
- long intergenic non-protein coding RNA 1151 (LINC01151): involved in, IEA
- HSALNT0283602: involved in, IEA
- HSALNT0052489: involved in, IEA
- non-protein coding lnc-LIPG-13:3: involved in, IEA
- HSALNT0363083: involved in, IEA
- HSALNT0181630: involved in, IEA
- HSALNT0010361: involved in, IEA
- HSALNT0031951: involved in, IEA
- HSALNT0052492: involved in, IEA
- small nucleolar RNA SNORD3@L40: involved in, IEA
- HSALNT0363080: involved in, IEA
- HSALNT0130358: involved in, IEA
- HSALNT0202540: involved in, IEA
- HSALNT0003899: involved in, IEA
- HSALNT0403671: involved in, IEA
- HSALNT0130349: involved in, IEA
- non-protein coding lnc-DPH5-1:5: involved in, IEA
- HSALNT0003898: involved in, IEA
- UBL7 divergent transcript: involved in, IEA
- small nucleolar RNA SNORD19B: involved in, IEA
- HSALNT0363107: involved in, IEA
- PREDICTED lncRNA (TCONS_00046952): involved in, IEA
- HSALNT0277591: involved in, IEA
- HSALNT0003890: involved in, IEA
- HSALNT0060327: involved in, IEA
- HSALNT0222019: involved in, IEA
- HSALNT0343982: involved in, IEA
- HSALNT0185282: involved in, IEA
- HSALNT0391100: involved in, IEA
- HSALNT0335303: involved in, IEA
- non-protein coding lnc-DTWD2-1:10: involved in, IEA
- non-protein coding lnc-HMGN1-1:2: involved in, IEA
- small nucleolar RNA, C/D box 3E (SNORD3E): involved in, IEA
- HSALNT0223856: involved in, IEA
- ATOH7: involved in, IEA
- HSALNT0407342: involved in, IEA
- non-protein coding lnc-SETD7-3:12: involved in, IEA
- non-protein coding lnc-SYNE2-3:7: involved in, IEA
- HSALNT0343327: involved in, IEA
- HSALNT0181646: involved in, IEA
- LHRI_LNC1836.16: involved in, IEA
- HSALNT0111985: involved in, IEA
- HSALNT0142906: involved in, IEA
- HSALNT0293457: involved in, IEA
- PREDICTED lncRNA (TCONS_00107444): involved in, IEA
- non-protein coding lnc-TTC30B-1:13: involved in, IEA
- HSALNT0142910: involved in, IEA
- non-protein coding lnc-C11orf54-1:2: involved in, IEA
- non-protein coding lnc-FAM83A-2:4: involved in, IEA
- HSALNT0003893: involved in, IEA
- small nucleolar RNA SNORD3L1: involved in, IEA
- HSALNT0394500: involved in, IEA
- HSALNT0393542: involved in, IEA
- HSALNT0379235: involved in, IEA
- HSALNT0343324: involved in, IEA
- HSALNT0130351: involved in, IEA
- long non-coding RNA NONHSAT170549.1: involved in, IEA
- HSALNT0380006: involved in, IEA
- non-protein coding lnc-FOXQ1-15:1: involved in, IEA
- HSALNT0193178: involved in, IEA
- HSALNT0081698: involved in, IEA
- HSALNT0031918: involved in, IEA
- non-protein coding lnc-ARID3B-2:2: involved in, IEA
- HSALNT0217611: involved in, IEA
- HSALNT0291035: involved in, IEA
- HSALNT0010460: involved in, IEA
- HSALNT0062097: involved in, IEA
- HSALNT0064811: involved in, IEA
- HSALNT0394507: involved in, IEA
- HSALNT0017696: involved in, IEA
- HSALNT0363079: involved in, IEA
- HSALNT0183720: involved in, IEA
- HSALNT0240899: involved in, IEA
- HSALNT0120013: involved in, IEA
- HSALNT0003335: involved in, IEA
- HSALNT0363111: involved in, IEA
- HSALNT0259671: involved in, IEA
- HSALNT0003889: involved in, IEA
- HSALNT0400872: involved in, IEA
- HSALNT0140837: involved in, IEA
- HSALNT0390029: involved in, IEA
- non-protein coding lnc-TPBG-10:4: involved in, IEA
- HSALNT0067527: involved in, IEA
- non-protein coding lnc-CSNK1A1-8:1: involved in, IEA
- HSALNT0159825: involved in, IEA
- HSALNT0336307: involved in, IEA
- HSALNT0158145: involved in, IEA
- HSALNT0363098: involved in, IEA
- non-protein coding lnc-VSTM5-1:10: involved in, IEA
- HSALNT0382662: involved in, IEA
- HSALNT0391099: involved in, IEA
- HSALNT0294284: involved in, IEA
- non-protein coding lnc-HOXB1-2:1: involved in, IEA
- HSALNT0400875: involved in, IEA
- HSALNT0294285: involved in, IEA
- HSALNT0045520: involved in, IEA
- HSALNT0130345: involved in, IEA
- HSALNT0343332: involved in, IEA
- H/ACA-sno-lncRNA: involved in, IEA
- long non-coding RNA NONHSAT223133.1: involved in, IEA
- small nucleolar RNA, C/D box 3A: involved in, IEA
- non-protein coding lnc-HMGB3-1:3: involved in, IEA
- HSALNT0379230: involved in, IEA
- PREDICTED lncRNA (TCONS_00085950): involved in, IEA
- PREDICTED lncRNA (TCONS_00243688): involved in, IEA
- HSALNT0379238: involved in, IEA
- HSALNT0067521: involved in, IEA
- PREDICTED lncRNA (TCONS_00076174): involved in, IEA
- Nucleolar exosome complex, EXOSC10 variant: involved in, IDA PMID:17174896
- HSALNT0356802: involved in, IEA
- small nucleolar RNA, C/D box 3B-1: involved in, IEA
- HSALNT0009695: involved in, IEA
- HSALNT0379278: involved in, IEA
- non-protein coding lnc-VSTM5-1:13: involved in, IEA
- HSALNT0349451: involved in, IEA
- non-protein coding lnc-RPS13-1:6: involved in, IEA
- non-protein coding lnc-SNRPN-1:14: involved in, IEA
- non-protein coding lnc-CADM1-4:10: involved in, IEA
- HSALNT0363102: involved in, IEA
- HSALNT0363114: involved in, IEA
- HSALNT0130354: involved in, IEA
- HSALNT0124636: involved in, IEA
- U3 small nuclear RNA: involved in, IEA
- HSALNT0371001: involved in, IEA
- HSALNT0359556: involved in, IEA
- HSALNT0161849: involved in, IEA
- non-protein coding lnc-POU3F3-12:1: involved in, IEA
- HSALNT0310939: involved in, IEA
- HSALNT0394476: involved in, IEA
- non-protein coding lnc-SNRPN-8:88: involved in, IEA
- HSALNT0394495: involved in, IEA
- HSALNT0097386: involved in, IEA
- PREDICTED lncRNA (TCONS_00046951): involved in, IEA
- HSALNT0349483: involved in, IEA
- HSALNT0241158: involved in, IEA
- HSALNT0379284: involved in, IEA
- HSALNT0010645: involved in, IEA
